Organism: Danio rerio
Source: Gene Ontology annotations
Aspect: biological process
Evidence codes: IBA biological aspect of ancestor; IEA electronic annotation

Genes annotated directly (1):
- pus7l: involved in, IEA; IBA

Genes annotated directly: involved in, IEA (10):
- dkc1
- gar1 (GAR1 ribonucleoprotein)
- naf1 (nuclear assembly factor 1 homolog (S. cerevisiae))
- nop10 (NOP10 ribonucleoprotein homolog (yeast))
- pus1
- pusl1
- rpusd1
- rpusd2
- rpusd4
- trub2

Further genes annotated to more specific terms (1):
nhp2

GO term: pseudouridine synthesis
The intramolecular conversion of uridine to pseudouridine within an RNA molecule.
Identifier: GO:0001522
Synonyms: pseudouridylation
Parent terms: is a RNA modification
Child terms with annotated genes: rRNA pseudouridine synthesis (7); tRNA pseudouridine synthesis (3); snRNA pseudouridine synthesis (3); mRNA pseudouridine synthesis (5)
